Relations of Homo sapiens SOX8 in curated interaction databases, through Pathway Commons

SOX8 interacts with CEBPA (HPRD) [PMID 16582099]; DDX39A (BioGRID) [PMID 32393512]; DLX5 (HPRD) [PMID 16582099]; EGR2 (HPRD) [PMID 16582099]; HDAC1 (BioGRID) [PMID 34709266]; HHEX (HPRD) [PMID 16582099]; HOXC11 (IntAct/BioGRID) [PMID 20211142]; JAM2 (IntAct/BioGRID) [PMID 21988832]; JUN (HPRD) [PMID 16582099]; KDM1A (BioGRID) [PMID 34709266]; MMP1 (IntAct/BioGRID) [PMID 21988832]; NOD1 (IntAct/BioGRID) [PMID 21988832]; NR5A1 (HPRD) [PMID 12732652]; OLIG2 (HPRD) [PMID 16582099]; PAX3 (HPRD) [PMID 16582099]; PHF21A (BioGRID) [PMID 34709266]; PIDD1 (IntAct/BioGRID) [PMID 21988832]; POU3F3 (HPRD) [PMID 16582099]; POU5F1 (HPRD) [PMID 16582099]; RCOR1 (BioGRID) [PMID 34709266]; SOX2 (BioGRID) [PMID 21532573]; SP1 (HPRD) [PMID 16582099]; TCF12 (HPRD) [PMID 16582099]; UTF1 (HPRD) [PMID 16582099].